# Embolism

Organism: Homo sapiens
Source: Rat Genome Database disease ontology annotations
Evidence codes: EXP inferred from experiment; IAGP association of genotype and phenotype; IDA direct assay; IEP expression pattern

Blocking of a blood vessel by an embolus which can be a blood clot or other undissolved material in the blood stream.

Genes annotated directly (5):
- GP1BA (glycoprotein Ib platelet subunit alpha): susceptibility, IAGP PMID:23611001
- MMP2 (matrix metallopeptidase 2): IDA PMID:15920147
- MMP9 (matrix metallopeptidase 9): IEP PMID:16720380
- MMP14 (matrix metallopeptidase 14): IDA PMID:15920147
- PLAT (plasminogen activator, tissue type): EXP from CTD PMID:16148626

Further genes annotated to more specific terms (48):
BHMT CAT CCL2 CCN2 CFTR COL4A1 CX3CL1 CX3CR1 DAB2IP DNASE1L3 EDN1 EIF2S3 EPO F13A1 F2 F3 F5 FGA FGB FGG FTO GC HLA-DPB1 HP HRG
HTR4 KCNA1 KLKB1 MERTK MFN2 MTHFR MYBPC3 NOS3 NPPB PLAU PROC PROS1 SELENON SERPINC1 SERPINE1 SERPINF2 SMARCAL1 SPTLC1 TBXA2R TBXAS1 THBD VCAM1 XDH

Identifier: DOID:9002522
Synonyms: Embolisms; Embolus
Parent terms: is a Embolism and Thrombosis
Child terms with annotated genes: Fat Embolism (2); pulmonary embolism (51)
